Organism: Homo sapiens
Source: ChEA3, GTEx co-expression library
Content: the 300 genes whose expression follows the factor's most closely across GTEx samples

Co-expressed genes (300):
LDB2, MYCT1, GNG11, ARHGAP29, CDH5, S1PR1, DIPK2B, ADGRL4, TIE1, TLL1, MMRN2, PREX2, TEK, DLL4, SHANK3, LHFPL6, ARHGEF7, ANKRD29, GARRE1, ARHGEF15, CYYR1, PDGFB, SPRED2, KCTD12, SEMA3G,
NOTCH4, EMCN, NOVA1, ROBO4, ZNF521, CLDN5, RHOJ, ZDHHC17, CAMSAP2, HID1-AS1, ADGRF5, RUNX1T1, CD34, LINC00622, CLEC14A, SLC35G2, PTPRB, THSD1, VWF, FGD5, BTNL9, EBF1, STK16, APEH, BMPR2,
NFIB, JAM2, CNOT11, CNRIP1, CHCHD5, SNRK, ZDHHC12, KIAA2013, LRRC8C, EGFL7, BCL6B, PCAT19, SPRY2, DLC1, RIMKLB, LIMA1, ADCY4, HSPA12B, RAPGEF3, FAM241A, SPRY1, ARHGAP31, RNF167, ATF2, MYCBP,
NRP1, TBC1D9, ALG3, ECSCR, SPTBN1, EBF3, LINC02237, VPS25, PIK3R3, RAMP2, ESAM, NUDT22, CYGB, SHROOM4, NRN1, ITSN1, CD36, FAM162B, PLSCR4, TRAF3IP2-AS1, USP33, ADAMTS18, SPRED1, MAPK11, CLEC1A,
CD300LG, TRHDE-AS1, TM4SF18, PLXND1, LRRC32, SMUG1, ELAPOR2, APOLD1, CCDC85A, BRMS1, ZBTB46, GUCY1A2, TMUB1, KANK3, PLCG1, C6orf47, ODF2L, PLEKHG1, HEY1, AHCY, SLC35A2, USHBP1, ITM2A, ITGB1BP1, FLT1,
CSTF1, RBMS2, MT-ND2, SF3B5, ZFPM2, CDH24, MEOX1, ERG, POU6F1, BMP6, PIK3C2A, PRCD, ANGPTL2, NOVA2, SASH1, LHX6, GPR4, ZNF366, RASIP1, NSUN5, LINC01140, PKN3, LYPLA2, ZNF787, PDGFRB,
GSR, JMJD1C, TMEM186, PPP1CA, CD93, PHLDB1, PEAR1, CCDC82, CDK17, TAOK1, FYN, MINDY2, CYTH3, MCF2L, RAB5IF, HTR1F, MED16, ORMDL2, CAVIN2, ZNF251, PPP4C, SHE, BORCS6, MMADHC, CEP68,
SLIT3, CSNK1E, INTS5, FASTKD4, DPP3, GABPA, OLFML1, TIMM17B, MED11, MED18, SFXN3, SPCS1, AVPR2, POP4, ARL15, HACE1, LMAN2, ANO2, DOCK4, HECW2, EDNRB, CALCRL, CLIC2, PRELID1, TIMP3,
POLD4, DOCK6, COASY, ARHGAP21, CLPP, DDX49, PGAP6, RRP36, KDR, DPYSL2, DCAF11, RAB1B, PLCG1-AS1, KIDINS220, PML, NSD3, RBP7, MRM3, SOX17, GFUS, EXOSC1, ETS1, MCAT, EIF1AD, ARHGAP20,
MICU3, CHTF8, TMED1, MGLL, ZNF347, IL3RA, WNT11, EEIG2, SRP54, ARHGEF12, SPAAR, DHRS4, SIRT7, DDX28, ATG4D, DOCK9, TOX4, RNF146, PSMD9, RAMP3, OXLD1, PTPRM, FAM124B, NR1D2, NOSTRIN,
VEGFC, RIPOR1, TMEM102, TIMM29, CTDP1, PCDH12, MEOX2, SCAMP2, STK40, ABLIM3, TNXB, RAPGEF2, ABCD4, RGL1, CPT2, ZNF529, HPS6, APOL3, BAK1, COX4I2, AAGAB, ATRX, LRCH1, CPNE8, COL5A3,
CYB561D2, PSMA5, SWAP70, MUL1, BCKDK, TBCC, TUFM, GFRAL, MPST, TADA2B, PTPRS, TBL3, RUFY2, COLEC12, ACKR1, WAC, TSHZ1, CIB1, OGFOD2, PLEKHJ1, PSKH1, C20orf202, FKBPL, NAV1, C1QTNF5

Transcription factor: TCF4 (transcription factor 4)
